Organism: Homo sapiens
Source: ChEA3 tissue library, urinary
Content: genes co-expressed with the factor in samples of this tissue

Co-expressed genes (300):
PKDCC, SCARF2, EMILIN1, ADGRA2, CCDC102A, PNMA8B, CCDC8, NOP53, CD248, SMO, LRRC4B, EVA1B, PALM, GLI1, SAMD11, SSBP3, ZNF467, COL21A1, H1-10, HSPB6, ALDH1A2, HIC1, APBB1, ZCCHC24, OLFML3,
FZD1, TCF21, MAGED2, ZNF358, NRXN2, ZNF362, CLIP3, PCOLCE, KCNH2, PSD, NR2F1, FOXC2, TMEM98, GPRASP2, NFATC4, FAM171A2, KANK2, COL9A3, NCAM1, RTL5, POLDIP3, HSPA12B, HNRNPA0, NHERF2, DDN,
ZNF503, SMARCD3, TRIL, MRGPRF, TMEM132C, MLLT1, SOX12, MYH11, GPC3, NR2F2, CACNA1H, SEPTIN5, SLC25A6, RBMY2GP, ZBTB46, DPP6, TBKBP1, ID3, BOC, ELFN1, MED16, KLHL22, ROR2, NDN, SLC22A17,
CXCL12, CSRP1, SHISA3, VASN, RAMP2, BEX3, ZNF853, SSBP4, CDKN1C, STMN3, TCEA2, BTBD2, EFEMP2, ITM2C, DAAM2, ADAMTS15, COL26A1, TNS2, FXYD6, SEMA6C, FOXP4, ZCCHC3, PNMA8A, PNMA1, PTMS,
ADAM33, LMX1B, SCARA5, SPOCK2, DDAH2, GNG8, MCRIP1, EMID1, HOXA11, ACTG2, B4GAT1, FNDC5, GFRA2, PDZRN3, HOXC4, WT1, TBX22, AGTR2, SMARCB1, SGCA, RING1, PJA1, ITGA9, RTL8C, ERF,
CRB2, BRAT1, BEX4, CNN1, RTL6, ZNF428, TMEM8B, APLNR, ADAMTS10, HOXD11, NAB2, TRIR, SLC25A23, SOBP, SLC26A10P, MAF1, FBXL7, SDR39U1, ARHGEF40, MFAP2, BIN1, HOXA10, HOXD4, HOXC10, TEAD2,
DCHS1, RBM4, SIX5, CACNA1G, MEST, IL11RA, HIF3A, ZNF768, SORBS3, MACROH2A2, PRX, VWA1, UBTF, INAFM1, TRO, TGFB1I1, ADAMTS7, LIMS2, USP11, KAT5, RARA, CUEDC1, MEIS1, DACH1, AOC3,
NPHS2, PCDHGC3, OXER1, ZNF423, CTDSP1, ACTC1, RNF122, MXRA8, JUND, SULT1E1, CCN4, ZNF580, PTOV1, UBB, EIF3L, LRRC75B, TPM2, PDGFRB, HAPLN2, NME4, ZNF775, NACAD, P2RX1, HMG20B, GP1BB,
PBX2, EDNRA, ZNF618, MAGED1, SMTN, IRF2BP1, CDH20, TAB1, ARHGEF17, LAMC3, RAB11B, CERK, INPPL1, VPS51, ECSIT, C1orf198, GJA3, TAGLN, SPSB4, PRR14, DGCR6L, INTS15, MAPK8IP1, ARHGEF25, WNT11,
MDK, NREP, NFKBIL1, AIP, FZD2, EBF4, PCGF2, NRGN, MRFAP1, DACT1, HEPH, BCL7C, VPS37D, MVB12A, ZFTA, MYH10, ADGRL1, APEX1, ISLR, LTBP3, DVL2, GNAS, PLD3, ECI1, FGD1,
PTK7, MYOCD, FERMT2, TUBGCP2, OSBPL5, PTN, CNTFR, MAPK7, COL6A2, DOC2B, PDZD4, SOX8, CALM3, HOXA5, NUDT16L1, CRTC1, ISYNA1, R3HCC1, DLL1, TAF6L, NID1, EMILIN3, MEIS2, CMTM5, RAB34,
EFNB1, NEO1, TSSC4, FOXD2, AC009336.19, MRPL43, OBSL1, CPXM1, FLOT1, GTPBP6, NPHS1, MEIS3, EFNB3, MOXD1, FCGRT, ELP5, MXD4, TSPAN9, GNAO1, GLIS2, PCIF1, ST6GALNAC3, SPSB3, ARF5, ELN

Transcription factor: GATA5 (GATA binding protein 5)
